Cell type: Lymphocyte, Epidermis
Species: Homo sapiens
Database: CellMarker 2.0
Cell Ontology: CL:0000542
Papers: scRNA-seq of human vitiligo reveals complex networks of subclinical immune activation and a role for CCR5 in T reg function. Science translational medicine 2021 (PMID 34516831)
Tissue: Epidermis
Condition: normal

Marker genes (2):
- CD3: experiment (PMID 34516831)
- TRAC (T cell receptor alpha constant): experiment (PMID 34516831)
